Organism: Bos taurus
Source: Gene Ontology annotations
Aspect: molecular function
Evidence codes: IEA electronic annotation

Genes annotated directly (1):
- EP300 (E1A binding protein p300): enables, IEA

GO term: histone H3K122 acetyltransferase activity
Catalysis of the reaction: acetyl-CoA + histone H3 L-lysine (position 122) = CoA + histone H3 N6-acetyl-L-lysine (position 122).
Identifier: GO:0140908
Synonyms: histone acetylase activity (H3-K122 specific); histone acetyltransferase activity (H3-K122 specific); histone H3-K122 acetyltransferase activity; histone lysine N-acetyltransferase activity (H3-K122 specific)
Parent terms: is a histone H3 acetyltransferase activity
